microRNA set: regulation of mitotic sister chromatid separation (GO:0010965)
Species: Homo sapiens
Database: miEAA, GO Annotations indirect mature

microRNAs (39):
- hsa-miR-1180-3p
- hsa-miR-1285-3p
- hsa-miR-205-3p
- hsa-miR-218-5p
- hsa-miR-224-5p
- hsa-miR-30a-3p
- hsa-miR-30d-3p
- hsa-miR-30e-3p
- hsa-miR-3187-5p
- hsa-miR-33a-3p
- hsa-miR-3663-3p
- hsa-miR-369-3p
- hsa-miR-370-5p
- hsa-miR-374a-5p
- hsa-miR-374b-5p
- hsa-miR-375-3p
- hsa-miR-378a-5p
- hsa-miR-378g
- hsa-miR-4307
- hsa-miR-4314
- hsa-miR-4328
- hsa-miR-4486
- hsa-miR-4760-3p
- hsa-miR-5189-5p
- hsa-miR-548c-3p
- hsa-miR-5692b
- hsa-miR-5692c
- hsa-miR-5696
- hsa-miR-579-3p
- hsa-miR-612
- hsa-miR-615-3p
- hsa-miR-6500-3p
- hsa-miR-664a-3p
- hsa-miR-664b-3p
- hsa-miR-668-3p
- hsa-miR-6721-5p
- hsa-miR-6860
- hsa-miR-8081
- hsa-miR-944
